# abnormal compact bone lamellar structure

Organism: Mus musculus
Source: Mouse Genome Informatics, Mammalian Phenotype annotations of single-gene genotypes

any structural anomaly of the concentric layers of calcified matrix interspersed with osteocytes lodged in lacunae between the lamellae that comprise the cylindrical osteons

Genes whose perturbation gives this phenotype (5):
- Col1a2 (collagen, type I, alpha 2): Col1a2<oim>/Col1a2<oim> PMID:8446583; Col1a2<oim>/Col1a2<oim> PMID:8968022
- Igf2 (insulin-like growth factor 2): Igf2<tm1Snha>/Igf2<+> PMID:21148188
- Col1a1 (collagen, type I, alpha 1): Col1a1<Mov13>/Col1a1<+> PMID:2402497; Col1a1<Aga2>/Col1a1<+> PMID:18248096
- Csf1r (colony stimulating factor 1 receptor): Csf1r<tm1Ers>/Csf1r<tm1Ers> PMID:15312244
- Fgfr3 (fibroblast growth factor receptor 3): Fgfr3<tm3.1Llm>/Fgfr3<+> PMID:37345656

Identifier: MP:0010970
Parent terms: is a abnormal compact bone morphology
